Disease: autosomal recessive limb-girdle muscular dystrophy type 2G
Species: Homo sapiens
Database: Rat Genome Database disease ontology annotations
Description: An autosomal recessive limb-girdle muscular dystrophy that has material basis in mutation in the gene encoding telethonin (TCAP).
Identifier: DOID:0110281
Synonyms: LGMD2G; limb-girdle muscular dystrophy due to telethonin deficiency; muscular dystrophy, limb-girdle, type 2G
Parent terms: is a autosomal recessive limb-girdle muscular dystrophy
Evidence codes: EXP inferred from experiment; IAGP association of genotype and phenotype; ISS sequence or structural similarity

Genes annotated directly (1):
- TCAP (titin-cap): EXP from CTD; IAGP from ClinVar; IAGP from OMIM; 8 more
